microRNA set: GO0051223 regulation of protein transport
Species: Homo sapiens
Database: miEAA, miRWalk GO mature

microRNAs (13):
- hsa-let-7b-5p
- hsa-miR-155-5p
- hsa-miR-186-5p
- hsa-miR-21-5p
- hsa-miR-30c-5p
- hsa-miR-3200-3p
- hsa-miR-335-5p
- hsa-miR-33a-5p
- hsa-miR-34a-5p
- hsa-miR-877-3p
- hsa-miR-92a-3p
- hsa-miR-93-3p
- hsa-miR-98-5p
